thyroid hormone transport
Danio rerio, Gene Ontology annotations

The directed movement of thyroid hormone into, out of or within a cell, or between cells, by means of some agent such as a transporter or pore.

Identifier: GO:0070327
Parent terms: is a hormone transport
Aspect: biological process
Evidence codes: IBA biological aspect of ancestor; ISS sequence or structural similarity

Genes annotated directly (2):
- slc16a2 (solute carrier family 16 member 2): involved in, IBA
- slc16a10 (solute carrier family 16 member 10): involved in, ISS; IBA
